Gene set: marco
Species: Homo sapiens
Database: Harmonizome dataset GeneRIF Biological Term Annotations
Description: macrophage receptor with collagenous structure. The protein encoded by this gene is a member of the class A scavenger receptor family and is part of the innate antimicrobial immune system. The protein may bind both Gram-negative and Gram-positive bacteria via an extracellular, C-terminal, scavenger receptor cysteine-rich (SRCR) domain. In addition to short cytoplasmic and transmembrane domains, there is an extracellular spacer domain and a long, extracellular collagenous domain. The protein may form a trimeric molecule by the association of the collagenous domains of three identical polypeptide chains. [provided by RefSeq, Jul 2008] (NCBI Entrez Gene Database, 8685)
Set type: biological term
Association: gene-biological term associations from literature-supported statements describing functions of genes
Measurement: association by literature curation

Genes (6):
- CXCL12 (C-X-C motif chemokine ligand 12)
- FPR2 (formyl peptide receptor 2)
- MARCO (macrophage receptor with collagenous structure)
- MRC1 (mannose receptor C-type 1)
- MSR1 (macrophage scavenger receptor 1)
- TNFAIP3 (TNF alpha induced protein 3)
